Organism: Homo sapiens
Source: miEAA, miRBase Seed family mature

microRNAs (2):
hsa-miR-3689d hsa-miR-6851-5p

microRNA set: GGAGGUG
